# MCL1

Organism: Homo sapiens
Source: Harmonizome dataset Pathway Commons Protein-Protein Interactions
Set type: interacting protein
Association: protein-protein associations from low-throughput or high-throughput protein-protein interaction data
Measurement: association by data aggregation

myeloid cell leukemia 1. This gene encodes an anti-apoptotic protein, which is a member of the Bcl-2 family. Alternative splicing results in multiple transcript variants. The longest gene product (isoform 1) enhances cell survival by inhibiting apoptosis while the alternatively spliced shorter gene products (isoform 2 and isoform 3) promote apoptosis and are death-inducing. [provided by RefSeq, Oct 2010] (NCBI Entrez Gene Database, 4170)

Genes (100):
ACTB, AGO2, AHCY, AIFM1, AKT1, ALMS1, ANAPC1, ARHGEF12, ATG12, ATPAF1, BAD, BAG3, BAG4, BAK1, BAX, BBC3, BCL2, BCL2L1, BCL2L11, BECN1, BID, BIK, BMF, BOK, BTRC,
CALR, CASP3, CAV1, CDK1, CDK2, COX4I1, CYCS, DAD1, DIABLO, DOHH, EIF3A, EIF3B, EIF3C, EIF3D, EIF3E, EIF3F, EIF3K, EIF3L, EIF3M, EML3, EPPK1, FKBP4, FLAD1, FOXC1, GAK,
GAPDH, GOLGA1, GSK3A, GSK3B, HERC2, HRK, HSPA1B, HSPA4, HSPA8, HSPA9, HSPD1, HUWE1, IER3, LIMD1, LYN, MAPK1, MAPK10, MAPK3, MAPK8, MSH2, NFAT5, NFU1, OSBPL3, OSBPL6, PARP4,
PCNA, PIN1, PINK1, PMAIP1, POLE, POLE3, POLE4, PRKACA, PRKN, PUM2, RPS27A, SARS1, TAF1, TNKS, TNKS2, TP53, TPT1, TRPS1, UBC, UBR4, UHRF2, USP9X, VBP1, VDAC1, ZNRD2

Link: http://www.ncbi.nlm.nih.gov/gene/4170
